# talin binding

Organism: Mus musculus
Source: Gene Ontology annotations
Aspect: molecular function
Evidence codes: IDA direct assay; IEA electronic annotation; ISO sequence orthology

Binding to a talin, a family of related cytoskeletal proteins that play a role in assembly of actin filaments and migration of various cell types.

Genes annotated directly (2):
- Coro2b (coronin, actin binding protein, 2B): enables, IEA; ISO (occurs in podocyte) PMID:29162887
- Pip5k1c (phosphatidylinositol-4-phosphate 5-kinase, type 1 gamma): enables, IDA (occurs in megakaryocyte) PMID:23372168

Identifier: GO:1990147
Parent terms: is a cytoskeletal protein binding
